Organism: Homo sapiens
Source: Enrichr library Enrichr Users Contributed Lists 2020
Set type: gene lists contributed by users
Resource: https://maayanlab.cloud/Enrichr

Genes (1403):
ARFRP1, HLX, DOK2, IDS, MYH11, MAF, ISG20L2, HBZ, CDS2, ROPN1B, MREG, RPL19, SLC16A4, FOS, HADH, ERN1, MYL12B, CDC14C, BMP8A, CCDC28A, EPM2A, ADH1A, PSPN, CCDC71, PSMD4,
KCTD17, PRPS2, COL5A1, PTGIR, PHLDA1, FOSB, TOM1L2, HNRNPH3, NIT2, IL36RN, LMNA, RPL31, RPS21, CALM3, GSTA2, DCTN6, PLK3, CLCN3, SEPHS1, CDC14B, CAMK1D, IL11, B4GALT1, SNRNP70, TNXB,
SLC1A7, CREBBP, ARPC4, UBE2D3, CD59, IRF6, PPIA, ETF1, COL7A1, MYO7A, MAGI1, FNDC3A, ZFYVE16, SPRY2, KHDC1, MRPS33, CHRNE, GSTA1, TNXA, GON4L, SEPHS2, PAMR1, SERBP1, NT5C1B-RDH14, GABRD,
SLC1A2, NAP1L4, MMP25, MDN1, COPS8, SPTBN1, STAT2, FANCA, SNTB2, CLDN5, RANBP9, CHAF1A, GGT3P, SRP54, DNAH9, RPS5, GGPS1, TMEM50A, CD46, TMEM9B, CATSPERG, RHOA, POU5F1, TNFRSF1B, SRSF8,
RNF111, DPEP1, PLSCR4, DLG5, HOXA4, BCAN, SAA4, UFC1, MMP2, GSPT1, ADRA1D, AIMP1, SULF1, CELSR2, ITGB3, RPS6, HK3, GGT2P, RAMP2, THBS2, COPB2, KRT14, CYTH1, RAB2A, AKAP9,
CHST5, MRPS15, GLO1, CRX, RCOR3, DSP, REPIN1, ASCL1, DDB2, ZNF561, ELK1, KAT8, EFNB1, LY75, RANBP6, CSH1, REST, CDH1, PPA1, TBCA, MUC5AC, GHITM, MMP11, MZB1, ACP1,
OR12D1, LAMC2, GH1, MAGEA11, FZR1, THOC7, TCF3, TMEM123, TRAPPC13, RPL18, CAPNS1, UBE2V2, RPS23, FGFBP1, MRPL49, LAMA3, DERA, NME1-NME2, DYNLL1, APOBEC3D, BDH2, CD164, COPB1, ZFP36, VCPKMT,
TSN, TNFAIP6, RABEP2, SLIRP, EIF2S1, TMPRSS2, TMCO1, LITAF, KLHDC10, GPD1L, JRK, VAMP2, GPR42, RGS16, HMGN3, AGRP, PPP2CA, UBE2N, ARFGAP1, RPL39, NDUFC2, TPD52, MFF, SUMO1, EIF3C,
KHK, GPLD1, TJP2, TEX2, COX7A2P2, POU5F1B, RPL38, PEX11B, ADH1C, TSPAN4, PLP2, BOK, LAMTOR5, RERE, TSPYL1, COL11A1, RAB25, EIF1AY, TNFRSF25, PPP1R12B, SLC6A14, CANX, SLC25A36, FBXO9, TYW1B,
WAC, NFU1, MYRF, YTHDF3, RPL35A, PXDC1, PYGB, HDAC1, PSMC6, FAM120A, SLC6A8, CNOT9, NDRG2, GGA2, CYTH4, SPARC, PTHLH, APOBEC3B, M6PR, CD9, ICAM2, NBEAL1, RPS4X, PNMA1, ARMCX5,
FAM174B, TIPARP, AZIN1, DPYD, CGB8, TXNL1, OSBP, EIF4H, CNPY4, NQO1, SF3B5, RPS19, IGF1, CALY, ZNF562, GPR153, HNRNPU, BASP1, EEF2, SMC5, PRELID3B, DST, RPL3, SPINT1, DNM1,
OR10H2, DHX40, ACTG2, SLC39A6, ALDH7A1, EIF3E, NME2P1, PRH1, GNL2, DSCAM, USP1, TMEM254, RPN2, CNIH1, NIF3L1, SPIDR, IGFBP6, DNAJC24, PKD2L1, ALDH3B1, RGS2, PAIP1, ST8SIA5, KRTAP5-2, ULBP1,
TMSB4X, ATP6V0D1, OGT, EIF3J, CCT6A, CNBP, SH3YL1, UBE3A, OR12D2, JCHAIN, CHMP5, FKBP6, MMP14, MAFF, NAMPT, IARS2, DNAJC4, PSMD11, PODXL, COPS7A, IMMT, PTK2B, CFB, ALDH1A3, CDC42EP2,
EIF5, KRTAP5-8, PRSS16, DNM2, ELF5, GAK, TANK, CEP55, ITPK1, GBP1, LIF, SYPL1, LRPPRC, CCNL1, ATP6AP1, RAN, B3GAT1, KPNA1, EPCAM, JTB, CX3CL1, GABRP, IL1RN, HNRNPCL4, SGCD,
RPS29, RPL5, TMED10, KLK10, DLG3, UNC45A, OLFM4, GTF3C2, CUTA, UNC93B1, POLR2B, N4BP2L2, SOD1, ABHD10, CNOT2, FLT1, CPEB3, PIK3CB, TMT1A, RPS27, NR2F2, ESR1, CRYZ, RPS27A, FKBP3,
RCC1, EIF3F, MAP3K8, TELO2, ZNF22, PROP1, TWF2, IGHA2, NEDD9, TSC22D1, NDUFA6, RPS15A, ADSL, BTBD3, GATA1, ATP6V0E1, PSMA7, ZDHHC24, RALGAPB, ZNF706, IL17B, SLC7A1, TP63, IKZF4, SCFD1,
STX11, TACSTD2, U2AF2, CSF3, TMEM258, HSBP1, ARHGAP32, SYNGR2, COL1A1, PCBP2, AP2B1, SNORD35B, ADAM17, RAI1, FLNC, GIMAP5, JUN, SLC11A1, PCDHGB6, COX5B, SMC1A, SLC39A8, LYPLA1, FAM13B, PAICS,
PTEN, ATP9A, GYPC, CSF2, KLF5, LYRM1, FFAR3, PSMF1, HBP1, SSTR5, DCN, DUSP6, ARHGEF15, FETUB, RPLP0, DCTN3, NDUFAB1, MCTS1, GHR, TWF1, PSME1, GP5, RPS3, ANGEL2, STAB2,
CD6, TNFSF14, CYP21A1P, FOXN1, CCT8, GNA11, SPAM1, ZNF638, AGFG2, DPT, HNF4A, ZDHHC6, ST13, COL11A2, PMEPA1, HNRNPDL, LRBA, IGSF9B, DCXR, MMP7, MID1, SETD2, GPM6B, ATP6V0A4, CCND3,
ARHGEF40, SCAMP4, MFAP5, PIPOX, FBLN2, TRIM31, ANK2, CFAP74, ZFP36L2, QTRT1, LMAN2L, KRTAP5-4, DCAF8, ST13P5, CRYM, ULBP3, PARD3, ZSCAN26, TFAP2A, TCF7L2, ESD, RNF6, MTHFD2L, SMARCC1, GSTA3,
DERL1, CRYGD, CNPY2, NRL, VBP1, PDE9A, CGB7, MC2R, SCAMP1, ST6GALNAC4, PSMA2, SETSIP, CLASP2, TLE4, BGN, HTR6, METAP1, SDK2, ITM2B, PKNOX2, DNPEP, FCGR2C, U2SURP, SEMA5A, TF,
PPP2R5A, B9D2, NR4A1, HERC2, SRSF7, CXCL2, RPL29, PNRC1, DIABLO, CNR2, EIF1AX, FOLR1, CNPPD1, PDGFD, ZBP1, LEF1, PRB2, TUBGCP3, ID4, HSPE1, RPS17, RPL9, KCNJ5, KRT15, STAG2,
OR3A1, MAPK13, MSRB2, RRP12, COXFA4, FBXO11, SERINC5, AVPR2, COX7C, NRIP1, EIF1B, SCD, FAP, PLCB2, MEG3, MLXIP, CELA3A, HNRNPCL2, PSMD14, HCFC1, CD14, KDM8, PTH1R, POLR2J, SIRPA,
ANK3, AMIGO2, KLF6, UNC50, TMEM97, POLR2J2, IL33, MRPS27, ARTN, ADAMTS5, KRT5, CLDN8, PEG10, NLRP3, KHDC1L, KSR1, SFRP1, RTN3, PPL, NOAZFP, UBOX5, ARPP19, KIT, EGR1, MEF2A,
CHRDL1, RPL7, IL17RC, SAE1, ABCE1, PADI2, IBTK, CSE1L, PGRMC1, ACOXL, ROPN1, TMEM151B, MPP2, PDLIM7, ALDH1B1, FXYD3, ARHGEF10L, LTBP4, AVL9, RPS9, CTIF, TSPAN31, FH, CMKLR1, MAGEA4,
ZDHHC4, SNORA64, ADIPOR2, RREB1, CDH11, HMGCS1, PSMB4, OLFML2B, RGS5, TNFAIP2, EIF3CL, MT2A, KIF1B, PDGFRA, NSMCE4A, TIMM17A, PAX8, ACVRL1, RPS24, ATF4, PITPNB, DCAKD, MYL6, SORL1, MAPK11,
C1QA, BTF3, NIPA2, CDC50B, SLPI, SF3B1, KMT2D, RPL15, NSA2, SOSTDC1, CDH16, RARRES1, DUSP9, VPS37B, KRT17, HFE, WWP2, PPP2R5C, DTX3, TNFSF9, BLK, MAGEA9, CERS1, GPR25, APPBP2,
SAP25, RND1, NSFL1C, HIGD1A, RASGRP2, PPP1CB, COL1A2, KRCC1, LTF, FZD7, POM121, UBA2, NSL1, MOG, ATF5, COPZ1, COX6A1, JPH2, PAX3, KDR, KRT33A, YPEL5, DNAJB5, RWDD3, CHPF,
SLTM, POLR2J3, GDF11, EIF4A3, TBC1D2B, SSBP1, CBX3, SORD, TRPS1, AGL, TRRAP, GRIP2, SMAD9, COX6C, POM121C, PEX16, LRRC1, SKP1, PBXIP1, ST13P4, HEBP2, BUB3, HP, NRP2, HEY2,
HPR, P2RX1, RDH8, RPS18, SNRPD2, SURF1, GOLM1, PRPF31, KIFC3, KCNJ15, EHMT2, KCNAB1, ARFGEF2, IER2, FANCL, SERINC1, POLR1D, CBX1, PRH2, SAA2, PTPRA, BUB1, EPAS1, FCGR2A, ATR,
SLC38A7, RAB9A, VIPR2, OXTR, NFATC4, EXOSC10, UBA3, BIN1, TRAF3IP2, PPCS, PLEKHB2, APEX1, SMARCD3, ENG, CDS1, MAPK1IP1L, POLB, SHTN1, OXSM, INO80D, UBA1, SDC4, DYRK1B, GPATCH8, LGALS8,
YIPF6, ARID4A, ANKMY1, FSCN1, CELA3B, TIMELESS, JAG2, HIGD1B, CUL9, AKAP8L, EGR2, CYP1B1, TFAP2C, CTSZ, RAE1, EMP2, SET, UXT, FANCF, ZSWIM8, ORC6, DLG1, SFRP5, ZFP64, EPHB1,
MAGEA9B, PDGFRB, PDHB, ANXA3, SSR2, PCNP, CD36, RASL10A, KRTAP5-7, ZNF266, TOMM20, SLC26A1, TLR1, COMT, KLF12, SCAMP3, ITIH1, ZNF207, ARSA, IGHA1, RRN3P2, PFDN4, COX8A, APOBEC3G, VAMP8,
BUD31, RND3, GAPVD1, LGR4, PTN, SPOCK2, RRAGA, IDH3B, CGB2, PIGP, PDZD8, MYO7B, MAPRE3, MET, PROM1, KLF9, ATF2, SERP1, PARL, GFPT2, ITPR2, INSRR, LIMS2, COL5A2, MYL12A,
RECQL, RPLP2, SERPINC1, SLC6A7, SLC25A3, SCN5A, DHCR24, PATZ1, FOXF2, CDK10, PER2, TFEB, NDUFB5, GIP, MAPK8IP2, SNX4, YWHAQ, CEP57, BCLAF1, SCNN1A, FOXA2, EZH1, DNAJC2, FOXG1, ATM,
CCT7, PSD, YWHAE, DIO3, FOXP3, BTAF1, DMXL1, RPL32, COL3A1, N4BP2L1, SLC34A1, APOBEC3F, GAA, PAX2, BCL2, ECE2, CGB1, IQCK, TTC1, PUM2, TMED5, SRI, PSMD1, GCKR, CTSK,
AEBP1, EFHD1, FCGR2B, MBNL2, CSH2, PLCL2, CER1, RPL36, SLC34A2, REEP5, COQ7, PSME3, PDGFA, ARL4C, PTPRS, RPL37AP8, COBL, CBR4, HTR3A, ARL3, NDUFA9, PRB3, WLS, NONO, ATF3,
SRP9, SLC23A2, HINT1, UBE2NL, PSMG2, KIAA0753, BBOX1, ZNF318, COX7B, CYP2F1, COL6A3, CHPT1, ASPH, MAPK8IP3, MRPL33, CD200, POLR2A, NDUFB4, RPL10A, CGB3, OR10H1, LY75-CD302, EMC3, CPNE3, OR10H5,
MKRN4P, IPO7, MYBL2, ACLY, FHL3, GORASP2, ABCA8, SIK1, FABP1, RPS25, POM121B, PRDX3, DMD, RUSC1, MLF2, TCAP, FHL1, NUP133, GLUD2, DAG1, EIF3D, MAGEA10, NGRN, KRT19, GGTLC3,
PCMT1, DUSP1, ZKSCAN5, PLPPR3, PTP4A1, MT1X, AGFG1, HSP90AB3P, FOLH1B, PCDHGC3, SEC24B, OSBPL2, SYNJ2, TINAGL1, RPL14, SLC30A3, UBE2J1, NUP54, KLHDC2, UQCRC2, CXCL1, COLGALT2, TOP2B, ITGA6, MED8,
ATF1, WFDC2, ACAN, BET1L, PIP5K1A, MPZL1, COG5, RPL30, CSNK2B, MKRN1, CLSTN3, RAD23B, PNN, MRPL20, RPS7, FOLH1, RGL1, TMEM106B, NMRK2, PELI1, DCUN1D4, PPFIBP1, MME, NOL7, SOX10,
MTCH2, LAMP2, RPS11, IMPDH2, ANXA1, PLPPR2, SSR4, UQCRHL, CETN2, SLC5A6, ITIH5, TBC1D5, AIMP2, APOBEC3H, NT5C1B, NDUFA8, CYB5A, PRB4, SVEP1, UAP1L1, NDUFC2-KCTD14, ZNF45, RPL8, SHPK, FBXW2,
GINS3, ABCB11, CDCA4, GH2, CSNK2A3, ARID5A, CXCL3, MDH2, CCDC91, CHCHD2P9, SMAD6, PDE4B, DLGAP1, MCFD2, MMP1, MAGEA6, ADH1B, FXYD1, SLC35A3, SEC62, CCNG1, STAB1, RBM47, ARHGAP33, GBP3,
STX6, DAZAP2, ATP6AP2, DEFB1, ERBB3, NCALD, ATXN10, SPTAN1, CNOT1, CRYAB, CRISPLD2, UQCRH, SLC35H1, RPL37, UTY, PON2, RPL12, CGB5, VCAN, PFDN5, CA3, HILPDA, GLUD1, NECTIN1, PARK7,
SORBS3, UQCRFS1, TIA1, SKAP2, PRNP, TOR1AIP1, CACNB1, NDRG3, CAV2, INPP5D, YY1AP1, THY1, WIPF1, TNS1, SRPK1, ARFIP2, PMS1, NAV2, ADCY1, SYNM, RPL24, SMARCA2, NCOA4, MMADHC, NRXN2,
MBP, FLNB, UQCRFS1P1, MYLK, CD22, PRMT3, ARF3, CD248, USP33, MRPL57, RPL22, RWDD2B, SPCS1, CTNS, DCAF1, LRP5, EIF2S2, MAP7, OR3A3, NOLC1, ATP2A2, HACL2, TMX2, NR1D1, MVD,
ADGRF5, LAT2, EIF4B, NCOA6, SPC24, KRT18, HMGCR, HDDC2, CERS2, GRIN2B, RTCB, ERGIC3, ID2, IFT25, RPL34, LRCH4, AKAP1, TMBIM6, R3HCC1L, LAGE3, TAF7, CAMK2B, BMP1, ATP6V1H, IGHM,
PDLIM4, ARHGEF2, SLC6A3, BZW1, ITPKA, ARL1, IGFBP7, RPS10, INPP5A, APBB2, ECHDC2, EIF2AK1, TMEM87A, BMP8B, ZC3H14, UQCRQ, TSPYL6, RRAGD, CHAT, OSBPL1A, CHST6, EIF3H, ANKMY2, RAB7A, UBAP1,
NOS2, APC2, HAT1, LUM, TIMM22, SKI, TYW1, NCOA2, LAMP5, DSG2, RCBTB2, ULBP2, YWHAZ, CSNK2A1, YIPF1, HPCAL4, KLK5, FOSL2, MTUS1, NAGLU, SMIM7, UNC5B, LHB, DPF1, ARHGAP6,
DSCC1, RPL6, SAA1, RPL37A, CX3CR1, SNORD32A, SUN1, COX7A1, UBR2, FAU, DYNLT1, PRB1, NGDN, SMARCE1, ZFR, RRN3, TRANK1, KCNMB1, SPINT2, IL1A, PTGDR2, IGLL1, TESPA1, MARCKSL1, EGF,
CELF3, RPL23A, HNRNPCL1, RPS12, EXTL3, DAD1, TAF10, CYB561, SSR1, IRX5, HMGA1, CDC14A, GOT2, MC3R, VDR, CCND2, CLMN, CYP21A2, NACA, DEPTOR, VPREB3, NTRK2, SDHD, GPRC5A, COX7A2,
PTPRF, SAP18, CIDEA, DSTN, SMAD3, GBP2, IGLL5, TAGLN, MT4, PKN2, OXA1L, SCCPDH, CLTC, EIF3K, ECT2, MOAP1, MMRN2, LAMA4, ELL3, PARP2, NSG1, SAP30, GRIN1, AK6, CSRP1,
CSHL1, FSHB, MAGEA8, UBE2I, ST3GAL2, CDH20, EMC7, VRK2, MFGE8, DHX15, MAGEA3, PTGES3, NUP205, XPNPEP2, ZNF334, SRPRB, PTDSS1, KRTAP5-10, ARL6IP1, CMPK1, TRIM2, TRA2B, PARP16, CXCL12, ADO,
SDS, POLR3C, CHRNA2, CUL3, EIF3A, ICE2, CREG1, HNRNPC, ROCK1, POSTN, HSP90AB1, CHCHD2, ACACA, RPLP0P6, PSME4, FAXDC2, KCNAB2, LHFPL2, BAG5, APMAP, CYP2F2P, PTGIS, PIK3R1, SARAF, AMZ2,
PSCA, GGTLC2, FAM13A, SDHB, APP, USO1, DNMT3A, PCDHGA9, GGT1, TCF4, OAT, FGFR1, RFX5, USP7, CBFA2T2, GOLPH3L, CERS6, TRIM68, CHGA, ACHE, CIRBP, RGCC, DBI, PCK2, IRS2,
PADI4, SLC22A7, PDCD6, CAST, FDFT1, PRTN3, PUM1, FCER2, HSD11B1, TLE2, TCTA, PRDX1, ADH5, LRRC47, NME2, ALDH9A1, GPX4, PLEKHS1, TMLHE, HKDC1, NFIB, LAG3, GSTA5, MCCC2, FN1,
GGTLC1, FKBP4, BCL11A

Gene list: Breast Cells
